# Parallel Actin Filament Bundle Assembly (GO:0030046)

Organism: Homo sapiens
Source: Enrichr library GO Biological Process 2026
Set type: genes annotated to a Gene Ontology biological process
Resource: http://www.geneontology.org/

Genes (9):
AIF1 ESPN FMN1 FMN2 FSCN1 SPIRE1 SPIRE2 USH1C WASL
